SNU-C2B
Homo sapiens, Harmonizome dataset COSMIC Cell Line Gene Mutation Profiles

disease: colorectal carcinoma (Cell Line Ontology, CLO_0009105)

Set type: cell line
Association: gene-cell line associations by mutation of gene in cell line
Measurement: gene mutation by data aggregation

Genes (3044):
AADAC, AARS2, AASS, AATF, ABCA1, ABCA10, ABCA13, ABCA2, ABCA3, ABCA6, ABCA7, ABCB1, ABCB4, ABCB8, ABCC1, ABCC10, ABCC11, ABCC3, ABCC4, ABCC6, ABCC8, ABCD1, ABCF2, ABCG2, ABHD10,
ABHD11, ABLIM3, ABR, ABTB3, ACACB, ACAD10, ACAD11, ACAN, ACAP1, ACAT1, ACIN1, ACOD1, ACOT11, ACOX2, ACSBG2, ACSF3, ACSL1, ACSL3, ACSL5, ACSL6, ACSM5, ACTL9, ACTN1, ACTN2, ACTR10,
ACTR3, ACTR5, ADAM17, ADAM29, ADAM32, ADAMTS13, ADAMTS14, ADAMTS16, ADAMTS17, ADAMTS19, ADAMTS4, ADAMTS9, ADAMTSL2, ADARB1, ADAT1, ADCK2, ADCY1, ADCY10, ADCY7, ADCY8, ADGB, ADGRA2, ADGRB1, ADGRB3, ADGRE2,
ADGRE5, ADGRF1, ADGRF3, ADGRF4, ADGRG2, ADGRL1, ADGRL2, ADGRL4, ADGRV1, ADH1B, ADH6, ADNP2, ADPRHL1, ADRA2A, ADTRP, AFAP1L1, AFF2, AFF3, AFG1L, AFG2A, AFTPH, AGAP1, AGBL1, AGGF1, AGL,
AGO3, AGO4, AHCY, AHDC1, AHNAK2, AHSG, AIFM2, AIM2, AK7, AK9, AKAP12, AKAP8, AKAP9, ALAD, ALCAM, ALDH1A1, ALDH3B2, ALDOB, ALG10, ALG13, ALG8, ALG9, ALKBH2, ALPG, ALPI,
ALPK1, ALPK3, ALS2CL, AMER1, AMER3, AMFR, ANAPC1, ANAPC4, ANAPC5, ANGPT1, ANGPT2, ANK2, ANK3, ANKFN1, ANKIB1, ANKLE1, ANKLE2, ANKRD1, ANKRD12, ANKRD13D, ANKRD18A, ANKRD20A4P, ANKRD27, ANKRD28, ANKRD30A,
ANKRD31, ANKRD33, ANKRD34A, ANKRD35, ANKRD36, ANKRD36C, ANKRD50, ANKRD52, ANKRD62, ANKS1A, ANKS6, ANO2, ANO3, ANO6, ANO8, ANO9, ANXA11, AP1G2, AP3B1, AP3B2, AP3D1, AP5Z1, APAF1, APBA2, APBB1IP,
APCDD1, APLF, APOA4, APOB, APOBEC1, APOBEC3B, APPL2, AQP6, AQR, ARAF, ARAP2, ARCN1, ARFGEF2, ARHGAP18, ARHGAP25, ARHGAP32, ARHGAP35, ARHGAP42, ARHGAP8, ARHGEF16, ARHGEF17, ARHGEF19, ARHGEF2, ARHGEF26, ARID1A,
ARID4A, ARID5B, ARK2C, ARL2, ARL9, ARMC6, ARPP21, ARRB1, ARSF, ARSG, ARSH, ARSL, AS3MT, ASB16, ASCC3, ASIC2, ASL, ASPG, ASPHD1, ASPM, ASS1, ASTL, ASXL1, ASXL3, ATAD2,
ATAD2B, ATCAY, ATF2, ATF7IP, ATG2A, ATG2B, ATG4A, ATG4C, ATG9A, ATL1, ATL2, ATM, ATOSA, ATOSB, ATP10A, ATP10B, ATP11A, ATP11B, ATP11C, ATP13A4, ATP13A5, ATP1A1, ATP1A2, ATP1A4, ATP2A3,
ATP2B2, ATP2B3, ATP2B4, ATP6V0E1, ATP8B1, ATP8B2, ATP9A, ATPSCKMT, ATR, ATRNL1, ATRX, ATXN1, ATXN3L, AVIL, AXL, B3GALNT2, B3GAT3, B4GALNT3, B4GALNT4, B4GALT1, B4GALT2, B9D1, BAAT, BABAM1, BABAM2,
BACH2, BAG6, BANK1, BAZ1A, BBIP1, BBS2, BBS4, BCAM, BCAP29, BCAR3, BCAS3, BCKDHA, BCL11A, BCL2L1, BCL9L, BCO1, BCORL1, BDNF, BEST4, BHMT, BIRC2, BIRC8, BLM, BLTP1, BLTP2,
BLTP3A, BMPR2, BNC1, BNIP1, BNIP2, BOD1L1, BPTF, BRAP, BRAT1, BRCA2, BRCC3, BRD2, BRD3, BRIP1, BRPF1, BRS3, BRSK1, BRSK2, BRWD1, BRWD3, BSX, BTN1A1, BTN2A1, C1D, C1GALT1C1,
C1QTNF1, C2CD2L, C2CD5, C3, C5AR1, C6, C7, CA7, CABIN1, CABYR, CACNA1A, CACNA1B, CACNA1C, CACNA1D, CACNA1E, CACNA1F, CACNA1G, CACNA1S, CACNA2D1, CACNA2D2, CACNA2D3, CACNG1, CAD, CADPS, CADPS2,
CALB2, CALCRL, CAMK1G, CAMSAP2, CAMTA2, CAPN10, CAPN8, CAPNS1, CAPZB, CARD10, CARD11, CARF, CARM1, CARMIL2, CASR, CAST, CATSPER1, CC2D1A, CC2D1B, CC2D2A, CCAR1, CCAR2, CCDC12, CCDC142, CCDC144CP,
CCDC152, CCDC157, CCDC17, CCDC180, CCDC191, CCDC38, CCDC43, CCDC61, CCDC63, CCDC73, CCDC82, CCDC87, CCKBR, CCN4, CCN6, CCNB3, CCNL2, CCNP, CCR6, CCS, CCT7, CD101, CD109, CD151, CD19,
CD244, CD276, CD4, CD74, CD81, CDC123, CDC23, CDC42BPG, CDC42EP2, CDC5L, CDCA7L, CDH11, CDH19, CDH2, CDH23, CDH26, CDH8, CDH9, CDK12, CDK16, CDK9, CDON, CDR2, CDS2, CDSN,
CDX2, CEACAM16, CEL, CELSR1, CELSR2, CELSR3, CEMIP, CENPE, CENPF, CENPH, CENPM, CEP112, CEP128, CEP131, CEP170, CEP170B, CEP250, CEP295, CEP350, CEP43, CEP57L1, CEP72, CES3, CETN1, CETN3,
CETP, CFAP184, CFAP43, CFAP53, CFAP65, CFB, CFH, CFHR2, CFHR4, CFI, CFLAR, CFTR, CGN, CHAMP1, CHD1L, CHD2, CHD3, CHD6, CHD7, CHD8, CHD9, CHERP, CHI3L2, CHIA, CHM,
CHMP7, CHRNB4, CHST5, CHUK, CIAO1, CIC, CILK1, CILP, CIMIP2A, CLASP2, CLASRP, CLCA2, CLCF1, CLCN3, CLCN4, CLCN6, CLCN7, CLDN6, CLEC11A, CLEC16A, CLEC18A, CLIC6, CLIP1, CLIP2, CLMN,
CLN6, CLNK, CLOCK, CLPP, CLRN3, CLUL1, CMIP, CMTM4, CNGA3, CNGB1, CNIH3, CNKSR2, CNNM2, CNOT1, CNOT12, CNOT2, CNTN1, CNTN3, CNTN5, CNTNAP4, CNTNAP5, CNTRL, COASY, COCH, COG7,
COL11A1, COL11A2, COL12A1, COL13A1, COL15A1, COL16A1, COL18A1, COL1A2, COL22A1, COL24A1, COL27A1, COL28A1, COL2A1, COL3A1, COL4A3, COL4A5, COL4A6, COL5A1, COL5A2, COL6A1, COL6A6, COL7A1, COL8A1, COLGALT1, COMMD1,
COPA, CORIN, COX10, CPA1, CPA5, CPA6, CPAP, CPD, CPEB1, CPED1, CPN2, CPNE2, CPNE4, CPSF6, CPT1A, CPVL, CPXCR1, CPZ, CRAT, CRB1, CRB2, CREB5, CRELD1, CRELD2, CRHR1,
CRMP1, CRPPA, CRY1, CRYBG1, CRYBG2, CSF1R, CSF2RB, CSF3R, CSGALNACT1, CSH2, CSMD1, CSMD2, CSMD3, CSNK1G1, CSNK2A2, CSPG4, CSRP2, CSRP3, CST1, CST11, CTBP2, CTC1, CTNND1, CTPS1, CTR9,
CTSC, CTSK, CTSL3P, CTSV, CUL7, CUX2, CUZD1, CWC25, CWF19L1, CWF19L2, CXCL16, CXCR3, CXXC1, CYB561, CYCS, CYFIP1, CYP11A1, CYP11B2, CYP27C1, CYP2A7, CYP2S1, CYP39A1, CYP3A4, CYP4A11, CYTH1,
DAB2, DAB2IP, DACT1, DAGLB, DAPK1, DAZAP1, DAZL, DBN1, DCAF12L1, DCAF4, DCC, DCDC2, DCHS2, DCST2, DCTN1, DCTN4, DDB1, DDHD2, DDI2, DDX41, DDX42, DDX50, DDX54, DEFB128, DENND1A,
DENND3, DENND4A, DENND4C, DENND5A, DEPDC5, DERL2, DFFB, DHH, DHX29, DHX37, DHX58, DHX9, DIAPH1, DIDO1, DIO1, DIP2C, DIS3, DIS3L, DISP3, DKK2, DLC1, DLG4, DLG5, DLGAP2, DLX4,
DMBT1, DMD, DMKN, DMRT1, DMRTC2, DMTN, DMXL1, DMXL2, DNAAF5, DNAH10, DNAH14, DNAH17, DNAH3, DNAH7, DNAI3, DNAI4, DNAJA4, DNAJC18, DNAJC5, DNAJC5B, DNAJC5G, DNAL1, DNASE1L3, DNM1, DNMT3B,
DNMT3L, DOCK1, DOCK10, DOCK2, DOCK4, DOCK6, DOCK8, DOK6, DOP1B, DOT1L, DPEP1, DPEP2, DPH7, DPP8, DPT, DPY19L2, DPY19L4, DPYS, DPYSL4, DRC11, DRG2, DROSHA, DSCAM, DSCAML1, DSG4,
DST, DSTYK, DTNBP1, DUOX1, DUOXA1, DUS1L, DUS3L, DUSP15, DUSP2, DVL3, DYNC1H1, DYNLRB1, DYNLT4, DYRK1A, DYSF, DZIP1L, E2F1, E2F7, ECE2, ECHS1, ECPAS, ECT2, EDEM1, EED, EEF1DP1,
EFCAB6, EFCAB8, EFEMP1, EFR3A, EGF, EGFR, EGR3, EHBP1L1, EHD2, EHD3, EHD4, EHMT1, EHMT2, EIF2AK4, EIF3A, EIF3D, EIF3E, EIF3H, EIF4ENIF1, EIF4G1, EIF4G3, EIF5B, ELAPOR2, ELF2, ELF3,
ELF4, ELK1, ELK4, ELL3, ELOA2, ELOVL3, ELOVL4, ELP2, EMC1, EMCN, EME1, EMILIN3, EML5, EML6, ENPEP, ENTR1, ENTREP1, ENY2, EOGT, EP400, EPB41, EPC2, EPG5, EPHA1, EPHB1,
EPHB2, EPHB6, EPS15L1, EPS8L2, ERBB2, ERCC6, ERCC6L, ERG, ERI3, ERRFI1, ESM1, ESPL1, ESR1, ESRP1, ESRRA, ESS2, ESX1, ESYT2, ETNK2, ETV7, EVC2, EVL, EVPL, EXOC1, EXOC3,
EXOC6B, EXOSC10, EXT1, EYA1, EYA2, EYS, EZR, F7, F8, FADS3, FAHD1, FAHD2B, FAM110B, FAM111A, FAM114A1, FAM114A2, FAM117B, FAM131A, FAM135A, FAM135B, FAM13A, FAM13C, FAM149A, FAM151B, FAM162B,
FAM168A, FAM171A1, FAM178B, FAM193A, FAM193B, FAM199X, FAM204A, FAM24B, FAM47A, FAM47B, FAM91A1, FANCA, FANCE, FANCG, FANCM, FARP2, FARS2, FASN, FASTKD1, FAT1, FAT2, FAT3, FAT4, FBF1, FBH1,
FBL, FBN2, FBRS, FBXL13, FBXL2, FBXL20, FBXO10, FBXO11, FBXO15, FBXO32, FBXO38, FBXO4, FBXO41, FBXO7, FBXW7, FBXW9, FCGBP, FCHO1, FDXACB1, FERMT3, FES, FETUB, FGD1, FGD2, FGD3,
FGD5, FGF13, FGF14, FGF16, FGF17, FGFBP2, FGFR4, FH, FHDC1, FHOD3, FICD, FIGN, FIGNL1, FILIP1, FKBP15, FLCN, FLG, FLI1, FLII, FLNB, FLNC, FLOT2, FLRT3, FLT1, FMO6P,
FN1, FN3KRP, FNBP1, FNDC1, FNDC3A, FNIP2, FNTB, FOLH1, FOXF1, FOXJ2, FOXO3, FRA10AC1, FREM1, FREM2, FRG2, FRG2C, FRMD4A, FRMPD1, FRMPD2, FRMPD4, FRRS1, FRY, FRYL, FSHB, FSHR,
FSTL1, FTL, FTMT, FTSJ3, FXYD2, FXYD7, FYCO1, FZD1, FZD10, FZD2, FZD4, FZD6, FZR1, G2E3, G6PC3, GABBR2, GABPB2, GABRA3, GABRE, GAD2, GADL1, GALC, GAPDHS, GAREM1, GARIN3,
GARIN5A, GAS2L2, GAS7, GATA3, GATAD2B, GBA1, GBA2, GBP1, GBP2, GBP7, GCC1, GCM1, GCM2, GCN1, GDA, GDE1, GDF5, GDNF, GEM, GEMIN5, GFI1, GFI1B, GFOD1, GFPT1, GGA3,
GGCX, GGH, GGT7, GHSR, GIGYF1, GIMAP4, GIMAP6, GIPR, GLB1L, GLB1L2, GLCE, GLDC, GLI3, GLIS2, GLOD5, GLRA3, GLT8D1, GLTPD2, GLYATL2, GLYR1, GMNN, GMPR, GNA12, GNAL, GNB4,
GNB5, GNE, GNPNAT1, GNRH1, GOLGA2, GOLGA3, GOLGA4, GOLGA5, GOLGA6C, GOLGA8F, GOLGB1, GOLIM4, GPAA1, GPANK1, GPATCH1, GPC5, GPHRA, GPR101, GPR137, GPR141, GPR143, GPR146, GPR149, GPR19, GPR20,
GPR21, GPR32, GPR39, GPR45, GPR61, GPR87, GPRASP1, GPRASP2, GPRASP3, GPRC5C, GPRIN2, GPS2, GRAMD1A, GRB14, GRB2, GREB1L, GREM2, GRHL1, GRIA1, GRIA3, GRID2IP, GRIK5, GRIN1, GRIP1, GRIPAP1,
GRK1, GRK2, GRK3, GRM1, GRM4, GRM5, GRM8, GRPR, GRXCR1, GSDMD, GSPT1, GTF2F2, GTF2IRD1, GTF3C2, GTF3C3, GTPBP1, GTPBP2, GTPBP3, GUSB, GYG2, GZF1, GZMK, H1-2, H19, H2BC21,
H3C12, H3C2, H6PD, HACL2, HAL, HAP1, HAPLN4, HAT1, HAUS4, HCAR1, HCFC1, HCFC2, HCN2, HCN4, HDAC4, HDAC5, HDAC6, HDHD3, HDLBP, HEATR4, HEATR5A, HEATR5B, HECA, HECW1, HELB,
HELZ, HELZ2, HERC2, HEXD, HFM1, HGFAC, HHEX, HINFP, HIPK2, HIRA, HIRIP3, HIVEP3, HJV, HK1, HK2, HKDC1, HLA-DMA, HLA-DPA1, HLA-DQA1, HMBS, HMCN1, HMGCR, HMGCS2, HMGN1, HMGXB3,
HMMR, HNRNPF, HNRNPK, HNRNPM, HOOK3, HOXB2, HOXD10, HPCA, HPN, HPX, HR, HRH1, HRH3, HRNR, HS6ST3, HSD17B2, HSPA13, HSPA6, HSPA8, HSPB3, HSPB8, HSPG2, HUNK, HUWE1, HYAL4,
HYCC1, HYDIN, IAH1, ICE2, IDH3B, IFT122, IFT140, IFT172, IFT56, IFT81, IGDCC3, IGF2BP2, IGFL2, IGFL4, IGHV1OR21-1, IGSF10, IGSF21, IGSF9, IK, IKBKE, IKZF1, IKZF3, IL12RB2, IL16, IL17RC,
IL17RD, IL17REL, IL1R1, IL1R2, IL1RAP, IL23R, IL27, IL31, IL36R, IL4I1, IL4R, ILF3, IMPDH1, IMPG1, IMPG2, INMT, INPP5A, INPP5E, INPP5F, INPP5J, INPP5K, INSR, INTS3, INTS5, INTS6,
INTS6L, INVS, IQCN, IQGAP1, IQSEC2, IRF1, IRF4, IRF8, IRX1, ISG20L2, ISL1, ISX, ITFG1, ITGA10, ITGA8, ITGA9, ITGAD, ITGB4, ITIH6, ITLN2, ITPKB, ITPR1, ITPR3, IVD, JAK1,
JAK2, JCAD, JMJD1C, JMJD6, JMY, KAAG1, KALRN, KANK1, KANK3, KANSL1, KARS1, KAT5, KAT6A, KAT6B, KAZN, KBTBD4, KBTBD6, KCNA4, KCNB1, KCNG2, KCNH6, KCNJ12, KCNJ15, KCNJ4, KCNN1,
KCNQ4, KCNT1, KCTD13, KCTD14, KDM2A, KDM2B, KDM3B, KDM4A, KDM4D, KDM5B, KDM6A, KDM6B, KDSR, KHDC4, KHDRBS3, KHK, KHNYN, KIAA0586, KIAA0753, KIAA1217, KIAA1549, KIAA1586, KIAA1958, KIF11, KIF13A,
KIF16B, KIF1A, KIF1B, KIF21A, KIF21B, KIF22, KIF2A, KIF2B, KIF5C, KIF7, KIFAP3, KIFC1, KIR2DL4, KIR3DL1, KLB, KLC1, KLF12, KLF8, KLHDC1, KLHDC8A, KLHL1, KLHL13, KLHL15, KLHL23, KLHL38,
KLHL4, KLHL41, KLK6, KLK7, KMT2C, KMT2D, KMT2E, KMT5A, KNDC1, KPRP, KRAS, KRI1, KRIT1, KRT15, KRT33A, KRT36, KRT39, KRT6C, KRT7, KRT72, KRT77, KRT84, KRTAP10-1, KRTAP26-1, KRTAP4-2,
KRTAP9-8, KSR1, L1CAM, LAMA1, LAMA5, LAMB2, LAMB3, LAMC1, LAMC2, LAMC3, LAMP3, LARGE2, LARP7, LARS1, LAX1, LCE3C, LCE3E, LCN10, LCN9, LCOR, LCP1, LCT, LDB2, LDLRAD3, LDLRAP1,
LENG8, LETM1, LETM2, LETMD1, LGALS4, LGI1, LGR4, LGSN, LHFPL1, LHFPL5, LHX9, LIFR, LIG3, LILRB2, LILRB5, LIMCH1, LIMK2, LIPE, LIPT1, LMBRD2, LNPEP, LNX2, LONP1, LOXL2, LPAR3,
LPCAT4, LPIN1, LPIN2, LPIN3, LPP, LRAT, LRBA, LRGUK, LRIG1, LRP1, LRP1B, LRP2, LRP4, LRP5, LRP8, LRPPRC, LRRC14, LRRC27, LRRC30, LRRC53, LRRC61, LRRC8A, LRRK1, LRRN4, LRRTM4,
LRTM1, LSS, LST1, LTBP1, LY6G6F, LYST, LYVE1, LYZL2, LZIC, LZTR1, MACF1, MACO1, MADD, MAEL, MAGEA10, MAGEA3, MAGED2, MAGEE1, MAGI2, MAGI3, MAN1A1, MAN2A1, MAN2B1, MAN2B2, MANEAL,
MANSC1, MAOB, MAP1A, MAP1B, MAP2, MAP2K7, MAP3K1, MAP3K12, MAP3K3, MAP4K4, MAP9, MAPK11, MAPK15, MAPK8IP3, MAPKBP1, MAPRE2, MARCHF7, MARCHF8, MARF1, MARK1, MARK2, MARK3, MARVELD2, MAS1, MASP1,
MAST2, MAST3, MAST4, MATCAP1, MATN1, MATN2, MATR3, MAU2, MB21D2, MBD6, MBOAT1, MBOAT2, MBTPS2, MCAM, MCC, MCF2, MCF2L, MCF2L2, MCM2, MCM3, MCMBP, MCPH1, MCTP1, MCTP2, MDC1,
MDGA2, MDN1, ME1, MED1, MED12L, MED14, MED19, MED23, MEGF8, MEIS1, MEN1, MEOX1, MEP1A, MERTK, MET, METTL25B, METTL8, MEX3B, MEX3D, MFRP, MFSD2B, MGA, MGAM, MGAT4A, MGAT4B,
MGP, MIA2, MIA3, MIB2, MICALL1, MIEF1, MINAR1, MINDY3, MIS18BP1, MKI67, MKLN1, MKRN2, MLC1, MLLT1, MLLT10, MLST8, MMAB, MMACHC, MME, MMP12, MMP15, MMP19, MMP25, MMRN1, MMRN2,
MMS19, MMS22L, MOB3A, MOGAT3, MORC2, MORC4, MORN1, MOS, MOV10L1, MPHOSPH8, MPHOSPH9, MPP2, MPPED1, MRC2, MRGPRX3, MROH2A, MRPL24, MRPL4, MRPS33, MRRF, MRTFA, MRTFB, MSLN, MSRA, MSS51,
MST1R, MTF1, MTHFD1L, MTHFD2L, MTMR12, MTMR14, MTMR4, MTMR6, MTOR, MTPAP, MTR, MTUS1, MTUS2, MUC12, MUC15, MUC16, MUC19, MUC20, MUC4, MUC5AC, MUC5B, MUC6, MUCL3, MUSK, MVK,
MVP, MX1, MXI1, MXRA5, MYBBP1A, MYBL2, MYBPC2, MYCBP2, MYH10, MYH11, MYH14, MYH2, MYH6, MYH8, MYH9, MYL7, MYLK, MYLK3, MYNN, MYO10, MYO15A, MYO16, MYO18A, MYO5A, MYO5C,
MYO7A, MYO7B, MYO9B, MYOC, MYOF, MYOM2, MYOM3, MYORG, N4BP2, NAA15, NAA35, NAALADL2, NACC1, NAGK, NALF1, NAMPT, NAP1L3, NAV1, NAV3, NBAS, NBEA, NBEAL1, NBR1, NCALD, NCAM1,
NCAPG, NCAPH, NCAPH2, NCBP1, NCDN, NCOA1, NCOA2, NCOA7, NCOR1, NCR1, NDST1, NDUFA10, NEB, NECTIN1, NEDD1, NEFM, NEK1, NEK9, NELFA, NELL2, NEO1, NEU3, NEUROD1, NEUROD6, NEXMIF,
NF2, NFASC, NFATC2, NFATC3, NFIX, NFKB1, NFS1, NFX1, NHS, NID2, NIN, NINJ1, NINL, NIPBL, NKAP, NKG7, NLGN2, NLRC3, NLRC5, NLRP1, NLRP12, NLRP14, NLRP3, NLRP5, NME9,
NMI, NMT2, NOC4L, NOL6, NOP14, NOS1, NOTCH1, NOTCH2, NOTCH3, NOTCH4, NOXRED1, NPAT, NPC1, NPEPPS, NPHP1, NPHP4, NPR2, NPR3, NPRL2, NPTX1, NPY2R, NR1D1, NR1H2, NR1I3, NR2E1,
NR4A2, NRG1, NRIP1, NRXN1, NSD2, NSD3, NSF, NT5C2, NT5DC1, NT5E, NTAN1, NTMT2, NUB1, NUDCD3, NUDT1, NUDT3, NUDT7, NUF2, NUFIP2, NUMA1, NUP107, NUP205, NUP210, NUP210L, NUP214,
NUP43, NUP50, NUP98, NUTM2G, NWD2, NXF1, NXF2B, NXPH3, NYAP2, NYNRIN, OAS1, OAS3, OBSCN, OCEL1, OCIAD1, ODC1, OFD1, OGDH, OGFOD2, OLFML2A, ONECUT2, OPA1, OPN1LW, OR10H5, OR10J3,
OR10Z1, OR11G2, OR12D2, OR13C3, OR1C1, OR1F1, OR1L4, OR2AG1, OR2H1, OR2J2, OR2L1P, OR2M5, OR2S2, OR2T11, OR2W3, OR4A13P, OR4C3, OR4N2, OR51B4, OR51E1, OR51S1, OR52E6, OR56A1, OR5AK2, OR5H15,
OR5T3, OR6B1, OR6C74, OR6K6, OR8D1, OR9Q1, ORC1, ORC6, OSBPL1A, OSBPL2, OSBPL7, OSMR, OTOA, OTOF, OTOG, OTOGL, OTUD3, OTUD7A, OTUD7B, OTX2, OXSR1, P2RX1, P2RX2, P3H1, PABPC3,
PABPN1, PACS2, PACSIN3, PADI4, PAK6, PAM, PAN3, PANK2, PANK3, PAPLN, PAPOLG, PARD3, PARP12, PARVB, PASK, PATJ, PAX6, PAX7, PCBP2, PCDH1, PCDH10, PCDH18, PCDH7, PCDH9, PCDHA11,
PCDHA7, PCDHA8, PCDHB1, PCDHB12, PCDHB14, PCDHB4, PCDHB5, PCDHB6, PCDHB8, PCDHGA3, PCDHGA8, PCDHGB1, PCDHGB3, PCDHGC4, PCK1, PCLO, PCM1, PCNT, PCNX3, PCOLCE, PCSK5, PCSK9, PCYOX1, PDCD10, PDCD6IP,
PDE1B, PDE4DIP, PDE6A, PDE6C, PDGFRB, PDLIM4, PDS5A, PDS5B, PDXDC1, PDXK, PDZD2, PDZD7, PDZRN3, PEAK1, PEAR1, PEG3, PER3, PEX14, PEX16, PFAS, PGBD2, PGLYRP2, PHACTR3, PHB1, PHC1,
PHEX, PHF10, PHF2, PHF20, PHF21A, PHF24, PHF3, PHKA2, PHKB, PHLDA2, PHLPP2, PHRF1, PHYKPL, PI4K2B, PIEZO2, PIGH, PIGU, PIGZ, PIK3C2B, PIK3CA, PILRA, PINK1, PITPNM1, PITPNM2, PKD2,
PKP1, PLA2G15, PLAGL1, PLB1, PLBD1, PLCB1, PLCD4, PLCE1, PLCG2, PLCH2, PLD1, PLEKHA4, PLEKHA7, PLEKHF1, PLEKHG4, PLEKHH2, PLEKHH3, PLG, PLK2, PLK4, PLOD2, PLPBP, PLPP3, PLSCR4, PLVAP,
PLXNA2, PLXNA4, PLXNB1, PLXNB3, PLXND1, PMEL, PMFBP1, PML, PNMA2, PNMA8B, PNPLA7, PNPO, PODN, POFUT3, POLA1, POLE, POLE3, POLM, POLQ, POLR1E, POLR2A, POLR3E, POLRMT, POM121C, POMGNT1,
POMT1, PON2, PON3, POP1, POP4, POSTN, POT1, POTED, POTEF, POTEJ, POU2F1, POU4F3, POU5F1B, PPA2, PPARGC1A, PPARGC1B, PPFIA2, PPFIBP1, PPFIBP2, PPIG, PPIP5K2, PPL, PPM1M, PPOX, PPP1CA,
PPP1CB, PPP1CC, PPP1R12A, PPP1R18, PPP1R1A, PPP1R37, PPP2R1B, PPP2R2A, PPP4R1L, PPP4R3A, PPWD1, PRAG1, PRAM1, PRAMEF12, PRB4, PRDM10, PRDM11, PRDM15, PRDM16, PRDM2, PRDM5, PRDM7, PRDM9, PREX1, PRIMPOL,
PRKAR1B, PRKCI, PRKDC, PRKG1, PRKRA, PRLHR, PRLR, PRMT7, PROCA1, PRODH, PRODH2, PRP4K, PRPF39, PRPF4, PRPF40B, PRR14, PRR14L, PRR19, PRR5-ARHGAP8, PRRC2A, PRRC2B, PRRC2C, PRRG1, PRSS35, PRTG,
PRUNE2, PSD, PSD2, PSD4, PSENEN, PSG8, PSMA3, PSMB6, PSMB9, PSMD2, PSME4, PSORS1C1, PSTK, PTCH2, PTCHD3, PTGDS, PTGS1, PTH1R, PTMA, PTPDC1, PTPN11, PTPN14, PTPN21, PTPN4, PTPN7,
PTPRB, PTPRD, PTPRN2, PTPRR, PTPRZ1, PTTG2, PUS10, PUS7, PWP2, PWWP2A, PXDNL, PXN, PZP, R3HCC1, R3HDM2, RAB27A, RAB31, RAB3D, RAB3GAP1, RAB3GAP2, RAB40C, RAB6B, RABGAP1, RAD21L1, RAD23A,
RAD54L2, RADIL, RAE1, RAET1G, RAET1L, RAF1, RAI1, RAI14, RALGAPA1, RALGAPB, RALGPS1, RANBP2, RAPH1, RARG, RASA3, RASAL2, RASEF, RASGEF1A, RASGEF1B, RASGRP1, RASSF2, RASSF6, RB1CC1, RBAK, RBFOX1,
RBFOX2, RBM11, RBM15, RBM17, RBM27, RBM39, RBM4, RBM41, RBM44, RBM47, RBMXL3, RBPJ, RBPJL, RDH14, RDH16, REC8, RECK, RECQL, RELCH, RELL1, RERE, REV1, RFC1, RFWD3, RFX1,
RFX5, RFX6, RFX8, RGL1, RGPD4, RGS11, RGS12, RGS19, RGS3, RHBDF1, RHO, RHOBTB2, RHOG, RHPN2, RIC1, RICTOR, RIF1, RIGI, RILP, RIMS1, RIMS2, RIN1, RIN3, RIOK3, RIPK2,
RMDN3, RNASE3, RND1, RNF139, RNF148, RNF157, RNF169, RNF17, RNF19B, RNF20, RNF213, RNF220, RNF4, RNF40, RNF43, RNF5, RNF8, RNFT2, RNH1, ROCK1, ROCK2, ROMO1, RORC, RP1, RP9,
RPIA, RPL22, RPL6, RPS15, RPS6KA2, RPS6KL1, RPUSD1, RRAGD, RREB1, RSAD1, RSF1, RSPH10B2, RSPH14, RSPH4A, RTL3, RTL5, RTN4, RTN4IP1, RTN4RL1, RTP1, RUNDC3B, RUNX1T1, RUSC1, RUSC2, RXFP2,
RYR1, RYR2, S100A1, S1PR1, SAA1, SAA2, SACK1B, SACK1E, SACS, SAGE1, SALL1, SALL3, SALL4, SAMD4B, SAMD9, SAMD9L, SANBR, SARDH, SARM1, SASS6, SAXO1, SBF1, SC5D, SCAF1, SCAI,
SCARF1, SCD, SCLY, SCML4, SCN3A, SCN7A, SCN8A, SCN9A, SCO2, SCRIB, SDAD1, SDHA, SDHAF2, SDK1, SDK2, SEC14L1, SEC16A, SEC16B, SEC23B, SEC23IP, SEC24A, SEC62, SECTM1, SEM1, SEMA3A,
SEMA4A, SEMA4F, SEMA6A, SENP5, SEPTIN5, SEPTIN6, SEPTIN9, SERBP1, SERINC4, SERPINA1, SERPINA3, SERPINB7, SERPINC1, SERPIND1, SERPINE2, SESN2, SETD1A, SETD2, SETD3, SETD4, SETD5, SETDB1, SETDB2, SETMAR, SEZ6L2,
SF3B1, SF3B2, SF3B4, SFMBT2, SFSWAP, SFTPA2, SFTPD, SGCA, SGPP2, SGSM1, SH2B1, SH2D5, SH3GL1, SH3KBP1, SH3PXD2A, SH3TC2, SHANK2, SHOC2, SHPK, SHPRH, SHROOM4, SHTN1, SI, SIGLEC1, SIGLEC9,
SIKE1, SIMC1, SIPA1L3, SIRAL2, SIRPB1, SIRT7, SIX2, SLBP, SLC10A1, SLC10A5, SLC11A2, SLC12A1, SLC12A5, SLC12A9, SLC14A1, SLC14A2, SLC15A2, SLC15A5, SLC16A13, SLC16A5, SLC17A1, SLC18A2, SLC19A1, SLC1A2, SLC22A15,
SLC23A2, SLC25A12, SLC25A17, SLC25A2, SLC25A31, SLC25A36, SLC25A41, SLC25A45, SLC26A3, SLC26A4, SLC26A5, SLC26A8, SLC26A9, SLC27A3, SLC27A5, SLC27A6, SLC28A1, SLC2A4, SLC2A4RG, SLC30A8, SLC34A1, SLC35A1, SLC35A2, SLC35G2, SLC35H1,
SLC36A4, SLC37A2, SLC38A1, SLC38A2, SLC39A8, SLC44A2, SLC44A4, SLC44A5, SLC45A4, SLC47A2, SLC48A1, SLC49A3, SLC4A11, SLC4A2, SLC4A3, SLC52A1, SLC5A10, SLC5A7, SLC6A1, SLC6A14, SLC6A15, SLC6A19, SLC6A2, SLC6A5, SLC7A1,
SLC7A14, SLC7A4, SLC7A8, SLC7A9, SLC8A3, SLC9A1, SLCO1A2, SLCO1B7, SLCO1C1, SLCO3A1, SLCO5A1, SLCO6A1, SLF2, SLFNL1, SLIT1, SLIT2, SLITRK5, SLK, SLTM, SLX4, SMAD1, SMAD2, SMARCA2, SMARCA4, SMARCA5,
SMARCAD1, SMARCAL1, SMARCB1, SMARCC1, SMC1A, SMC1B, SMC6, SMG1, SMG6, SMG7, SMOC2, SMR3A, SMTN, SMURF1, SMYD4, SNAPC3, SNIP1, SNPH, SNRNP200, SNRNP27, SNRPA, SNRPG, SNRPN, SNTA1, SNTB2,
SNTG1, SNW1, SNX20, SNX33, SNX5, SOCS6, SOHLH2, SON, SORBS1, SORCS2, SORL1, SOS2, SP100, SP140, SPAG17, SPAG9, SPANXN2, SPARC, SPARCL1, SPATA31F1, SPATA6L, SPATA9, SPCS3, SPDYE1, SPECC1,
SPEG, SPEN, SPG11, SPG7, SPIN4, SPINK5, SPNS2, SPNS3, SPOCD1, SPRR3, SPTBN2, SPTLC1, SPTY2D1, SRCAP, SRCIN1, SREK1IP1, SRGAP1, SRGAP3, SRI, SRP19, SRPRA, SRPX, SRRM2, SRRM3, SS18L1,
SSH2, SSPN, SSTR4, SSX7, SSX9P, ST3GAL5, ST8SIA1, ST8SIA6, STAB1, STAG2, STAM, STARD13, STAT5A, STEAP1, STIL, STIM2, STK10, STK3, STK32B, STMN2, STN1, STOML2, STON2, STRA6, STRN3,
STX11, STX4, STYXL1, STYXL2, SUCNR1, SUGP1, SULF1, SULT1A2, SUN2, SUN5, SUPT16H, SURF4, SVEP1, SVIL, SYCP2L, SYCP3, SYN2, SYN3, SYNE1, SYNE2, SYNJ1, SYNM, SYNPO2L, SYNRG, SYT10,
SYT12, SYT15, SYT7, SZT2, TAB1, TACC2, TAF1, TAF12, TAF3, TAF4, TAF5L, TAGAP, TANC1, TANC2, TAOK2, TAOK3, TAP1, TARBP1, TARBP2, TAS1R1, TAS2R1, TAS2R14, TAS2R19, TAS2R9, TATDN2,
TBC1D14, TBC1D3P2, TBC1D8B, TBC1D9, TBCCD1, TBCK, TBX20, TBXA2R, TBXAS1, TCAF2, TCEA1, TCEAL4, TCERG1, TCF20, TCHH, TCL1B, TCP10L, TCP11, TCTN3, TDG, TDP1, TDRD7, TEAD3, TECPR1, TECTA,
TEKT3, TEN1, TENM1, TENM2, TENM4, TENT4B, TEP1, TES, TET3, TEX14, TFDP1, TFG, TFIP11, TFPT, TFR2, TFRC, TG, TGFA, TGFB1I1, TGFBR2, TGFBRAP1, TGM1, TGM3, TGM6, TGS1,
TH, THAP12, THAP5, THBS2, THBS4, THEM5, THEMIS, THOC5, THRAP3, THRSP, THSD7A, THSD7B, TIAM1, TIAM2, TIE1, TIMD4, TIMM50, TINF2, TKFC, TKTL2, TLE6, TLN1, TLN2, TLR10, TLR8,
TM9SF1, TM9SF3, TMC2, TMC3, TMC5, TMC6, TMCC2, TMCC3, TMEM126A, TMEM132E, TMEM144, TMEM147, TMEM198, TMEM214, TMEM62, TMEM72, TMEM82, TMOD3, TNC, TNFRSF10B, TNFRSF19, TNFSF11, TNFSF14, TNFSF18, TNIK,
TNIP2, TNK2, TNP1, TNR, TNRC6B, TNS2, TNS3, TOB2, TOGARAM1, TOP1, TOP3A, TOP3B, TP53, TP53RK, TPCN1, TPPP2, TPR, TPTE, TPTE2, TRAPPC13, TRAPPC8, TRDN, TRIB3, TRIM11, TRIM24,
TRIM26, TRIM28, TRIM29, TRIM34, TRIM45, TRIM47, TRIM49, TRIM49C, TRIM50, TRIM52, TRIM6-TRIM34, TRIM61, TRIM62, TRIM64C, TRIM66, TRIM68, TRIM8, TRIOBP, TRIP10, TRIP11, TRIP12, TRMT1, TRMT61B, TRNAU1AP, TRPA1,
TRPC3, TRPC6, TRPC7, TRPM1, TRPM3, TRPM6, TRPM8, TRPV1, TRPV3, TRPV4, TRPV6, TRRAP, TSC2, TSC22D2, TSEN2, TSGA13, TSLIG3A, TSPAN11, TSPAN32, TSPAN7, TSPEAR, TSPYL1, TSPYL5, TTBK1, TTC12,
TTC14, TTC21B, TTC22, TTC24, TTC27, TTC28, TTC3, TTC33, TTC7B, TTC9C, TTI1, TTK, TTLL11, TTLL12, TTLL13, TTLL2, TTLL5, TTLL8, TTN, TTPAL, TTYH3, TUBB, TUBB6, TUBGCP2, TUBGCP6,
TUSC2, TUT1, TUT7, TXNDC11, TXNRD2, TXNRD3, U2AF2, U2SURP, UBA1, UBASH3B, UBE3C, UBE4A, UBE4B, UBIAD1, UBLCP1, UBQLNL, UBR5, UBR7, UCHL5, UCP2, UEVLD, UGCG, UGDH, UGT1A4, UGT1A8,
UGT8, ULK2, ULK4, UNC13A, UNC13C, UNC80, UNK, UPF1, UQCRH, URB1, URB2, URM1, UROC1, USF2, USF3, USH2A, USP1, USP10, USP24, USP32, USP34, USP35, USP38, USP42, USP43,
USP44, USP48, USP6, UTP14A, UTRN, VAMP3, VAPB, VARS1, VARS2, VASH2, VAV1, VCAN, VEZT, VIL1, VMO1, VPS13B, VPS13C, VPS13D, VPS18, VPS35, VPS37C, VPS41, VPS45, VPS53, VRK2,
VSTM4, VTN, VWA3B, VWA5B1, VWCE, VWF, WAS, WBP1L, WDFY1, WDFY3, WDFY4, WDR11, WDR13, WDR17, WDR20, WDR33, WDR43, WDR55, WDR70, WDR72, WDR76, WDR86, WDR90, WFIKKN2, WHRN,
WNK3, WNK4, WNT11, WNT3, WNT4, WNT5A, WSCD1, WSCD2, WT1, WWC3, WWOX, WWP1, XAB2, XPO5, XPO7, XPOT, XRCC1, XRN1, XRN2, XRRA1, XXYLT1, XYLB, XYLT2, YIPF1, YIPF7,
YJU2B, YLPM1, YME1L1, YPEL3, YPEL5, YTHDF1, ZBED4, ZBED5, ZBTB14, ZBTB20, ZBTB26, ZBTB33, ZBTB38, ZBTB44, ZBTB49, ZC2HC1B, ZC3H12B, ZC3H12C, ZC3H15, ZC3H6, ZC3H7B, ZCCHC14, ZCCHC8, ZCWPW1, ZDBF2,
ZDHHC11, ZDHHC13, ZDHHC18, ZDHHC23, ZEB2, ZFAT, ZFC3H1, ZFHX2, ZFHX4, ZFP64, ZFP82, ZFPM2, ZIC2, ZIC3, ZIM2, ZIM3, ZKSCAN1, ZMAT1, ZMYM3, ZMYND19, ZMYND8, ZNF100, ZNF101, ZNF132, ZNF135,
ZNF142, ZNF148, ZNF160, ZNF184, ZNF197, ZNF20, ZNF219, ZNF224, ZNF230, ZNF234, ZNF256, ZNF276, ZNF277, ZNF285, ZNF292, ZNF33B, ZNF35, ZNF358, ZNF395, ZNF414, ZNF423, ZNF432, ZNF438, ZNF44, ZNF449,
ZNF462, ZNF468, ZNF480, ZNF483, ZNF484, ZNF493, ZNF512B, ZNF513, ZNF518B, ZNF519, ZNF525, ZNF527, ZNF549, ZNF556, ZNF574, ZNF581, ZNF592, ZNF598, ZNF600, ZNF607, ZNF618, ZNF620, ZNF624, ZNF627, ZNF638,
ZNF644, ZNF646, ZNF66, ZNF671, ZNF69, ZNF710, ZNF716, ZNF717, ZNF721, ZNF732, ZNF765, ZNF77, ZNF778, ZNF788P, ZNF799, ZNF800, ZNF804A, ZNF804B, ZNF805, ZNF812P, ZNF814, ZNF816, ZNF823, ZNF830, ZNF835,
ZNF839, ZNF84, ZNF844, ZNF845, ZNF850, ZNF862, ZNF879, ZNG1A, ZNRF2, ZNRF3, ZSCAN16, ZSCAN29, ZSCAN4, ZSWIM4, ZSWIM5, ZUP1, ZXDC, ZYG11B, ZZZ3
